Organism: Homo sapiens
Source: Rat Genome Database Pathway Ontology annotations
Evidence codes: TAS traceable author statement

Genes annotated directly (2):
- MAP2K5 (mitogen-activated protein kinase kinase 5): TAS PMID:16376520
- MAPK7 (mitogen-activated protein kinase 7): TAS PMID:16376520

Pathway: altered Erk5 MAPK signaling pathway
Identifier: PW:0000604
Parent terms: is a altered mitogen activated protein kinase pathway; is a Erk5 MAPK signaling pathway
